Organism: Danio rerio
Source: Alliance of Genome Resources disease annotations
Evidence codes: IEA electronic annotation

Associated genes (9):
- ace (angiotensin I converting enzyme (peptidyl-dipeptidase A) 1): marker via orthology, IEA based on ACE (Hsa)
- ace2 (angiotensin converting enzyme 2): marker via orthology, IEA based on ACE2 (Hsa)
- adrb1 (adrenoceptor beta 1): implicated via orthology, IEA based on ADRB1 (Hsa)
- lcn15 (lipocalin 15): marker via orthology, IEA based on PTGDS (Hsa)
- mthfr (methylenetetrahydrofolate reductase (NAD(P)H)): implicated via orthology, IEA based on MTHFR (Hsa)
- ptgdsa (prostaglandin D2 synthase a): marker via orthology, IEA based on PTGDS (Hsa)
- ptgdsb.1 (prostaglandin D2 synthase b, tandem duplicate 1): marker via orthology, IEA based on PTGDS (Hsa)
- ptgdsb.2 (prostaglandin D2 synthase b, tandem duplicate 2): marker via orthology, IEA based on PTGDS (Hsa)
- zgc:153704 (zgc:153704): marker via orthology, IEA based on PTGDS (Hsa)

Disease: nephrosclerosis
Hardening of the KIDNEY due to infiltration by fibrous connective tissue (FIBROSIS), usually caused by renovascular diseases or chronic HYPERTENSION. Nephrosclerosis leads to renal ISCHEMIA.
Identifier: DOID:11664
Synonyms: Nephroscleroses; renal sclerosis
Parent terms: is a renal hypertension; is a kidney disease
